Organism: Homo sapiens
Source: TFLink, small-scale evidence

Targets (2):
- LCT (lactase): electrophoretic mobility shift assay, inferred by curator, one hybrid [HTRI, TRED, TRRUST]; PMID 17202159, 29087512, 9582375, 22900683
- S100B (S100 calcium binding protein B): chromatin immunoprecipitation assay, inferred by curator [GTRD, TRRUST]; PMID 20145129, 29087512, 27924024

Transcription factor: HOXC11 (homeobox C11)
